PVALB+ KCNIP2+ Layer 5-6 GABAergic Neuron CL0000617
Homo sapiens, Enrichr library Azimuth Cell Types 2021

Set type: marker genes of a cell type
Resource: https://azimuth.hubmapconsortium.org/

Genes (10):
PVALB, WIF1, PAWR, CDH8, THSD7B, NPFFR2, SORCS3, GULP1, LYPD6, KCNIP2
